# Macronucleus

Organism: Homo sapiens
Source: Enrichr library Jensen COMPARTMENTS
Set type: proteins located in a subcellular compartment
Resource: http://compartments.jensenlab.org/

Genes (110):
- 18S
- 5S
- ADGRV1 (adhesion G protein-coupled receptor V1)
- AIMP1 (aminoacyl tRNA synthetase complex interacting multifunctional protein 1)
- APEH (acylaminoacyl-peptide hydrolase)
- ARHGEF3 (Rho guanine nucleotide exchange factor 3)
- ATOH7 (atonal bHLH transcription factor 7)
- BACE2 (beta-secretase 2)
- BBS2 (Bardet-Biedl syndrome 2)
- BEST1 (bestrophin 1)
- C4A (complement C4A (Chido/Rodgers blood group))
- C4BPA (complement component 4 binding protein alpha)
- CA14 (carbonic anhydrase 14)
- CALM1 (calmodulin 1)
- CALM2 (calmodulin 2)
- CALM3 (calmodulin 3)
- CAMK2B (calcium/calmodulin dependent protein kinase II beta)
- CBS (cystathionine beta-synthase)
- CCR8 (C-C motif chemokine receptor 8)
- CCT3 (chaperonin containing TCP1 subunit 3)
- CD302 (CD302 molecule)
- CDK1 (cyclin dependent kinase 1)
- CNGB1 (cyclic nucleotide gated channel subunit beta 1)
- D6R9X7
- DDX21 (DExD-box helicase 21)
- DICER1 (dicer 1, ribonuclease III)
- ESCO2 (establishment of sister chromatid cohesion N-acetyltransferase 2)
- GAPDHS (glyceraldehyde-3-phosphate dehydrogenase, spermatogenic)
- GOLIM4 (golgi integral membrane protein 4)
- GPR101 (G protein-coupled receptor 101)
- GPR180 (G protein-coupled receptor 180)
- H1-0 (H1.0 linker histone)
- H2AC18 (H2A clustered histone 18)
- H2AC20 (H2A clustered histone 20)
- H2AZ1 (H2A.Z variant histone 1)
- H2AZ2 (H2A.Z variant histone 2)
- H2BC21 (H2B clustered histone 21)
- H3-5 (H3.5 histone)
- H4C1 (H4 clustered histone 1)
- H4C11 (H4 clustered histone 11)
- H4C12 (H4 clustered histone 12)
- H4C13 (H4 clustered histone 13)
- H4C14 (H4 clustered histone 14)
- H4C15 (H4 clustered histone 15)
- H4C16 (H4 histone 16)
- H4C2 (H4 clustered histone 2)
- H4C3 (H4 clustered histone 3)
- H4C4 (H4 clustered histone 4)
- H4C5 (H4 clustered histone 5)
- H4C6 (H4 clustered histone 6)
- H4C8 (H4 clustered histone 8)
- H4C9 (H4 clustered histone 9)
- HMGB3 (high mobility group box 3)
- HSPA14 (heat shock protein family A (Hsp70) member 14)
- HSPA2 (heat shock protein family A (Hsp70) member 2)
- HSPA4 (heat shock protein family A (Hsp70) member 4)
- HSPB8 (heat shock protein family B (small) member 8)
- HVCN1 (hydrogen voltage gated channel 1)
- IFT172 (intraflagellar transport 172)
- INO80B (INO80 complex subunit B)
- LSP1 (lymphocyte specific protein 1)
- LTB4R (leukotriene B4 receptor)
- MAPKAP1 (MAPK associated protein 1)
- MCM6 (minichromosome maintenance complex component 6)
- MDS2 (myelodysplastic syndrome 2 translocation associated)
- MGAM (maltase-glucoamylase)
- MIER1 (MIER1 transcriptional regulator)
- MMP2 (matrix metallopeptidase 2)
- MRPL58 (mitochondrial ribosomal protein L58)
- MX2 (MX dynamin like GTPase 2)
- PARVA (parvin alpha)
- PCSK5 (proprotein convertase subtilisin/kexin type 5)
- PEDS1 (plasmanylethanolamine desaturase 1)
- PGBD3 (piggyBac transposable element derived 3)
- PGBD5 (piggyBac transposable element derived 5)
- PIWIL1 (piwi like RNA-mediated gene silencing 1)
- PIWIL4 (piwi like RNA-mediated gene silencing 4)
- POLR2C (RNA polymerase II subunit C)
- POLR3E (RNA polymerase III subunit E)
- POP7 (POP7 ribonuclease P/MRP subunit)
- PROCR (protein C receptor)
- PTTG1 (PTTG1 regulator of sister chromatid separation, securin)
- RAD51 (RAD51 recombinase)
- RHOJ (ras homolog family member J)
- RPL29 (ribosomal protein L29)
- RPP25 (ribonuclease P/MRP subunit p25)
- RPS26 (ribosomal protein S26)
- SCARF2 (scavenger receptor class F member 2)
- SLC25A6 (solute carrier family 25 member 6)
- SLC36A2 (solute carrier family 36 member 2)
- SMC4 (structural maintenance of chromosomes 4)
- SSB (small RNA binding exonuclease protection factor La)
- STYX (serine/threonine/tyrosine interacting protein)
- TAX1BP3 (Tax1 binding protein 3)
- TBP (TATA-box binding protein)
- TBX3 (T-box transcription factor 3)
- TCF15 (transcription factor 15)
- TCTA (T cell leukemia translocation altered)
- TERT (telomerase reverse transcriptase)
- TIE1 (tyrosine kinase with immunoglobulin like and EGF like domains 1)
- TLR1 (toll like receptor 1)
- TRIM24 (tripartite motif containing 24)
- TSHZ1 (teashirt zinc finger homeobox 1)
- TUB (TUB bipartite transcription factor)
- UBA2 (ubiquitin like modifier activating enzyme 2)
- UBE2V1 (ubiquitin conjugating enzyme E2 V1)
- UBE2V2 (ubiquitin conjugating enzyme E2 V2)
- UBE3B (ubiquitin protein ligase E3B)
- USE1 (unconventional SNARE in the ER 1)
- WRNIP1 (WRN helicase interacting protein 1)
